NY
Homo sapiens, Harmonizome dataset GDSC Cell Line Gene Expression Profiles

Set type: cell line
Association: gene-cell line associations by differential expression of gene across cell lines
Measurement: gene expression by microarray

High expression (356):
BET1L, LRRC8E, TMEM127, CDC42EP2, INTS5, EPM2AIP1, POMT2, PGLYRP1, RELA, H2BC3, ZNF557, UBFD1, DCLRE1B, MED18, ZMYM5, MEN1, LMAN2L, RRAGC, BMS1, RIN1, ZBTB3, LMAN1L, ZZZ3, RAB11FIP5, CSGALNACT2,
SPSB1, TAF6L, EIF5B, GCDH, UBIAD1, POLR2G, MCOLN1, APH1B, TBC1D8, ANKRD12, LEPROT, MPHOSPH8, APEX2, FAM89B, FIBP, MAP4K4, EHD1, TOGARAM1, RFX1, LRRC41, RAB8B, TCP11L1, ZNF408, SLC61A1, GDAP2,
DAXX, CD2BP2, TGFBRAP1, RBM4B, WNK1, RALBP1, ZNHIT2, INO80B, MMP14, LARP6, BRMS1, TRAM2, CCDC85B, GANAB, PALB2, VAC14, FOLR3, KBTBD4, SAC3D1, WDR45, STX5, RAMP3, MRPL57, KEAP1, LTB4R,
ZBTB38, FOXC2, SACS, UBN1, PPP1R14B, RPS6KA4, OSGEP, ZNRD2, S1PR5, AURKC, ST7L, POM121L9P, MAT2A, SMYD5, POP7, RASAL2, BANF1, PTGFR, HECTD3, DHX34, MAPKAP1, METTL13, ANKRD13C-DT, FOSL1, MTHFD2L,
KPNA6, ABCF1, IL36RN, ZNF239, RNMT, FZD8, KATNIP, THAP10, XKR8, DNAAF11, SPG21, BCKDK, ACP2, MAGEA10, APEX1, RIC8A, TMEM158, RBM15, ZFYVE9, PKDREJ, CCDC86, ADGRL4, ZNF576, JOSD1, TRIM21,
GCG, CHD8, DDX18, SPOP, ASTE1, ALKBH1, PYCR3, MMP19, STX4, TEP1, SETD1A, ALDH6A1, ATP6V1D, NOTCH2, SYNJ2, PRKDC, ZMAT5, ATG14, NOP10, ABCB9, NXT1, PITPNC1, ZNF222, YJU2B, DHDDS,
ZNF688, STARD8, EEIG1, ZNF426, LRFN4, SNRNP200, ARHGAP22, SNAPC2, STARD7, NBPF10, MAP3K10, TUBA3C, NRDC, BBS7, TSPAN5, DNTTIP2, PKN2, DPF3, UPF2, AGO4, CDH18, RXFP3, GDF5, TINF2, NXF1,
REST, TFIP11, MYLK, RRP1, KLHL21, CTNS, MRPS2, SSX3, GNAI3, NXF2, ANGPTL2, BTBD8, TBC1D10B, THTPA, SARS1, RRAGA, PAQR5, FEN1, RDH14, SF3B3, ARL2, PITPNM1, PRDM4, KIN, MNT,
PPP2R5B, NCK2, DNASE2, MID1IP1, WRAP53, TTLL5, ACTR1B, GALNS, PIGK, LRFN3, FEM1C, MAP3K11, OGFR, IL33R, LSP1, ZNF329, RFX2, BFAR, ZRSR2P1, SF3B2, GNB1L, FPR1, TEX13B, DHX38, EXOSC4,
CRY2, PORCN, DOLK, GPATCH3, KIF13A, ANKRD11, XPO4, PEX13, USP47, G6PC1, GADD45GIP1, IGLV6-57, ANPEP, FAR2, KRABD4, MRM3, SHOX, CELF1, IGHMBP2, ANK1, PELO, CMTM6, ATP2B1, GFRA4, ACIN1,
TUT7, ZNF593, CEP250, BCL10, RBBP6, TTLL1, ARHGEF18, CNNM3, TSPYL4, SDF2, EPN1, SEC14L3, SOCS5, DMRT1, ZKSCAN5, ABL2, TRIM68, ZNF365, DERL2, LILRA3, PPP4R1, PLPP3, UBQLN2, NUP62, RHOC,
PGR, PLEKHO1, UBE2Z, IFT88, MAST2, FARS2, TRIM62, ALX3, AGBL2, MYOZ2, TMEM11, AKAP10, KLHL26, C1QTNF1, BAD, H2BC12, MLYCD, CIAO1, ELOA, WIZ, TMEM134, WDR70, TJAP1, XPO6, DPH2,
H2BC11, APBB1, TMEM43, METTL17, PLEKHF1, CDC42, SMPX, MAD1L1, B3GALT5, WDR74, NEUROG1, STK16, KCNMA1, PMM1, GET3, NDUFB7, CLEC16A, ZNF668, PCDHGB5, H2BC5, KIR2DS4, CYP2A13, TLN2, RANBP3, EFL1,
GLP2R, PPP1R8, TNRC6B, ITGB1, HNRNPUL2, SOX12, RND3, STIP1, NRP1, ZNF394, ATG13, ZNF20, KIAA0753, MAN1A2, GTF2A1, SEC22B, LMNA, NUP214, TPBG, MAGEB1, RSAD1, PPM1F, MMACHC, IPO4, ZNF37BP,
TGFBR3, HSPA1L, CTAG2, ZKSCAN7, SAP130, HPS6

Low expression (216):
SMARCAL1 SLC35F2 TOMM20 MAN2A2 SRPRA FOXN3 NDUFA10 SEMA6A MOB4 DCPS STT3A TBCE SEPTIN2 PPP1R7 TAF1D EIF4H TRAPPC2 HEATR3 HNRNPH1 PHF10 CYRIB PKNOX2 SNX4 HSPE1 OPA1
DDX1 CREBZF MSX1 PTP4A3 NDUFC2 CHRNA5 TRIM13 ILKAP THOC7 NCAPD3 SLC38A4 COX17 HSPD1 RABGGTA TPD52 FDFT1 NXPH4 TEX12 SLC5A5 RPS6KA6 F11R SNUPN HMGN1 SLC12A7 TOR1AIP2
COMMD4 TUBGCP5 NEDD9 ATP5MG SEPTIN6 SEM1 SF3B1 CYP17A1 LLGL2 ATP5MC3 H1-4 ZBTB18 ELOC ATG4B UCHL3 CCL18 VAMP1 PRR5 CELSR2 SUPT3H NUP210 NUDT15 HSD17B8 ACAD8 SLC2A3P1
KCNS1 ASB9 MRPL48 ZNF253 TMC5 PCCB HMGN5 EI24 TMED2 NR2F6 HAL DLEU1 TP53 PIH1D1 LARP4 ARID4B NDUFA9 THYN1 MACROH2A1 PRKRA NAE1 KCTD12 IMPDH2 ZNF273 ATP5F1B
CREG1 SKIC8 PPP2R5A GSTM4 KLHL29 SLC26A6 GCH1 SUCLA2 SPRY1 GTF3C3 COPS5 RANBP9 BUD23 PMS1 PPFIBP2 LSM8 UBE2K GPX2 ITM2B MDH2 CCNC DAZAP2 TMC6 SCARB1 CSAD
DNA2 ALDH5A1 PPA1 WDR82 ATP5ME LUC7L2 CASZ1 PCBD1 ACOX3 HNRNPL TLE5 ATP11A SCD COX7C ALG9 DIS3 LY6E CNNM1 XRCC1 DCP1A CCDC69 CNOT1 FH POLG HS3ST1
DHCR7 SH3TC1 ZBTB44 TKT SDHD MOB3B RAB26 CAPN10 SOX4 SARAF PLS1 MVK NKX3-2 FECH PAFAH1B3 ATP5IF1 MRS2 CDKN1B CNTN1 PAK2 IDI1 TGS1 RABGAP1L ETV7 PTPN3
ACTG1 FNDC3A PRKX VPS13A SLC3A1 GPR153 YEATS4 MTMR2 PGK1 DDHD2 IDH3B PCF11 PODXL ACAT1 SDHAP1 RASSF2 TMEM123 FLI1 RPL35A TALDO1 JPT1 DPPA4 TCF7L1 FUCA1 LEMD3
PCYT1A CHD7 RNASET2 MAPK8IP2 MAP3K9 EGLN3 REEP1 KDM5D CCNG1 CTSH BCL7B ZNF143 TMCO6 MARCHF7 PMPCB EIF3K
